# ZFPM1 (zinc finger protein, FOG family member 1)

Organism: Homo sapiens
Source: ChEA3 tissue library, heart
Content: genes co-expressed with the factor in samples of this tissue

Co-expressed genes (300):
FOXP4, CADM4, RABL6, SOX12, ZNF467, PTOV1, SLC25A6, MARK4, PAK4, COL18A1, PRR5, MLLT1, FGD1, ZNF777, ZNF775, ERF, SGSM3, FANCE, TTYH3, DEAF1, TEAD3, BCAR1, PHRF1, SCAF1, CIC,
SCRIB, SLC27A3, KATNB1, GPS1, KHSRP, RFXANK, CRTC1, PLCD1, CXXC5, TCEA2, QARS, AP2A2, INPPL1, MLST8, RFX1, SH3GLB2, CPXM1, RARA, RADIL, ARHGAP39, CHCHD6, SLC25A5, IRF2BPL, RAVER1, FZD2,
PGLS, PGAP6, ANO8, PRMT1, WDR6, RTKN, LRCH4, INO80B, CCAR2, ALDH16A1, TMEM132A, TIMM13, MIR1915HG, CNTROB, VARS2, ZNF512B, ZC3H3, FARSA, AHDC1, SSBP4, GALE, LRWD1, TAB1, DBN1, LRRC41,
TRMT2A, PUF60, TRAF7, CPSF1, JMJD4, SLC2A8, NUP62, GNB2, BEX1, RBM42, FAM171A2, MVK, MMP11, HTRA2, SMPD3, PEMT, CYTH2, PIAS4, ATP6V0C, SPSB4, CCDC102A, ZNF362, LDB1, NICOL1, CHERP,
REC8, TBC1D10B, AGAP3, NECTIN2, PCGF2, RAB11FIP3, OTUB1, SLC22A17, TEDC1, CMTM3, COPE, CACNB3, SMARCB1, PDRG1, FAAP100, ATXN10, ZNF653, CBX8, DALRD3, CTB-60B18.23, NAT14, UROD, NISCH, CUTA, RHOT2,
STRA13, MED24, NDOR1, TMEM161A, INTS1, GATA5, PTPN23, MTG1, ZNF579, ADGRA2, TMEM25, INKA1, FAM171A1, HNRNPA0, TBC1D13, SMARCA4, DDX54, VPS37D, AL034550.1, SNAPC4, TMC6, CTXN1, NELFA, PALM, TRAPPC2L,
LRRC45, LLGL1, NME4, SIN3B, PPP6R1, RAI1, ZNF74, LRFN1, STRN4, AGRN, SF3B2, SAE1, PLAC1, ATG4B, TOP3B, COL9A3, POLL, KMT2B, COX6A1, FZD9, LLGL2, GATA4, THOP1, DHX30, PAF1,
SLC29A4, BICRA, MARK2, ANO4, TMEM94, SF3A2, CCDC120, TCF3, HDAC10, SP6, C8orf33, IFI27L1, BAP1, ATAD3A, PCED1A, PTPRU, PRMT6, PABPN1, SREBF2, SPPL2B, ZNF580, ZNF48, NFRKB, COLEC11, INPP5E,
ALDH4A1, PDE6B, NELFB, DOT1L, ZNF446, NT5C3B, MTHFSD, KCTD15, ADAT3, MIER2, DCAF15, CHST10, GPX7, NOC4L, APEH, ITM2C, MVB12A, EFNB3, XKR8, SUFU, EBF4, EID2, VPS16, COPS6, PRPF6,
EIPR1, FBF1, PRR12, TMEM9, POLDIP3, QPRT, PIK3R2, PNMA1, TYMS, SEPTIN9, FBXW9, PTMS, SPPL3, GPX4, COL26A1, LIMD2, DHDH, PPP4C, SLC30A10, CSNK1D, RPL28, DAZAP1, KLHDC8B, C1orf159, MMP15,
NELFCD, SAC3D1, STARD3, TELO2, NPPC, PCIF1, NDN, CXXC1, RPUSD1, UBA1, AAMP, ADCK5, PQBP1, RAB40C, PMM1, RBP1, TUBGCP2, GIPC1, FBXO46, HNRNPUL1, UBTF, DDR1, PRCC, TFPT, TBL3,
CLEC2L, DYRK4, ZDHHC12, ACTR1A, PIGQ, EHD1, HMG20B, SPOUT1, NTHL1, MAGEF1, CSTF2, RUSF1, REPIN1, BARX2, LMO4, DHX34, PTDSS2, METTL9, SHC2, RANBP3, ERBB2, CLASRP, FBXL12, OTUD5, EVL
